radial spoke assembly
Homo sapiens, Gene Ontology annotations

The aggregation, arrangement and bonding together of a set of components to form the radial spoke, a protein complex that links the outer microtubule doublet of the ciliary or flagellum axoneme with the sheath that surrounds the central pair of microtubules.

Identifier: GO:0062177
Parent terms: is a protein-containing complex assembly; part of axoneme assembly
Aspect: biological process
Evidence codes: IBA biological aspect of ancestor; IEA electronic annotation; IMP mutant phenotype; ISS sequence or structural similarity

Genes annotated directly (3):
- LRRC23 (leucine rich repeat containing 23): involved in, IMP PMID:37804054; IBA; IEA
- RSPH9 (radial spoke head component 9): involved in, ISS; IEA
- RSPH4A (radial spoke head component 4A): involved in, ISS; IEA
